abnormal cardiac ventricle
Xenopus laevis, Xenbase phenotype annotations

Abnormality of cardiac ventricle.

Identifier: XPO:0100736
Synonyms: abnormality of cardiac ventricle

Genes whose perturbation gives this phenotype (2):
- fbrsl1.L (fibrosin-like 1 L homeolog): morpholino injection PMID:38501224
- fbrsl1.S (fibrosin-like 1 S homeolog): morpholino injection PMID:38501224
